a-BRCC36 (BRCC3)
Homo sapiens, Harmonizome dataset NURSA Protein Complexes

Set type: protein complex
Association: protein-protein complex associations by identification of protein in complex recovered using IP-MS
Measurement: protein complex by immuno-precipitation followed by mass spectrometry

Genes (433):
RBM39 PLIN3 IARS1 ELAVL1 KPNA1 KIF14 KIF11 CLASP1 TAGLN3 EPB41L2 TCOF1 POLR2E CCT4 CCT2 SNRNP200 KPNA6 SYMPK ARFGAP2 RBM14 PDCD6IP KIF22 NR3C1 PCMT1 C5 C4A
COPZ1 PSMD5 AHSA1 PRPF6 UIMC1 TFIP11 HDAC2 ABRAXAS2 RUVBL1 P4HA1 SCYL3 DDX42 C4B ABCF1 IPO7 COPS3 NCAPH EPS15 ZC3HC1 RPS14 TOP1 CPS1 NPM1 HNRNPU LCN1
DCTN1 PLIN2 CHD5 DIAPH1 SPR TARS2 SUPT5H AP1G1 DDX46 HSP90AA1 DCD RFC3 VARS1 KNTC1 IQGAP1 TANC2 RPA1 UNC45A TOP2A TTN HNRNPK CCT6A C12orf43 HAT1 DAB2
HSPA9 SNRPD3 NUP153 DDX19B SKP1 POLDIP3 CAND1 ORC4 OTULIN TCP1 HEATR1 MCM7 ARHGEF2 GTSE1 TNPO1 SEPTIN9 PRPF31 RAB3GAP2 MAD1L1 RAD21 GTF3C3 CHTF18 CAPZB RACGAP1 NTHL1
FLNA CCT3 ACTG1 MAP2K1 BRCA1 ACTB RFC4 SMN2 HSPBP1 MAP2K2 CCNB1 ACTL6A TUBB4B MYL6 FKBP15 CAPNS1 STRAP RFC1 NUP155 KDM5C HSPA1L MOB1B SMC2 GEMIN5 CBR1
SNRPN IPO9 TUBA1C HUWE1 INTS1 RIF1 HDAC1 XPO1 SRGAP3 GLYR1 SART1 HSP90AB1 DNM2 SFPQ PAK2 PDE3A RAD50 UMPS MYL12B FANCI BUB3 ECT2 CCT5 HNRNPM BABAM1
HSP90B1 WAPL TPR MED23 POLR1A DDB1 BABAM2 LMNB1 RARS1 MTREX UBB PIAS1 OXSR1 ARCN1 ACTG2 DHX15 EIF4A3 AP1B1 CLASP2 PRC1 ARL1 CSE1L PARP1 TTC38 TLE3
MLKL HSPA6 GSDME RUVBL2 DDX3Y MSH6 PKP3 PRPF4 ZWILCH EEF1A2 ABRAXAS1 NUP205 FASN XPO4 RBBP5 EIF4A1 CAST GATAD2B INTS5 RBM25 HCFC1 VIM NBN RIC8A ANLN
TUBA4A CDK3 PRKAR2A PSME3 GPATCH4 NUP133 LARS1 KPNB1 CLSPN ZNF274 RPS6KA3 GTF3C5 EEF1D HNRNPL SIN3A ZBTB33 TARDBP KIF23 MYO1E RAB5C IPO4 TOP2B MSH2 TLN1 WTAP
XRCC6 MTHFD1 PSMB2 GBF1 IPO5 RANGAP1 API5 AP1M1 DMAP1 FEN1 POLR1F NPEPPS FBL EEF1G PRDX2 P4HB HDLBP MKLN1 YKT6 YWHAQ KPNA2 C3 SPTAN1 PMVK LRRC40
GEMIN4 MDC1 GMPS HSPA8 PACSIN2 PSMD4 GTF2I ZNF281 PUF60 ATG3 TUBB3 COG5 BRCC3 DNAAF5 UBA5 CKAP5 EEF1A1 CCT7 RRM2 STAT3 ATXN10 PSMD14 RSF1 MTA3 DSP
SPTBN2 PRPH ARHGAP1 SPTBN1 SEC16A PCBP3 ATP6V1A TMPO MYH9 UBE2K SNRPF USO1 TBC1D15 HSPA2 SP1 MTA2 RNH1 CCAR2 NONO DDX17 HSPA5 IPO8 DIAPH3 IPO11 SMARCA4
HLTF GET4 BAG6 NR2C2 HSPD1 PKD1L3 SMC1A DIDO1 GTF3C2 PDXDC1 SUGT1 SMC3 SF3B1 CNOT9 TUBA3E HERC6 HSPA1A CUL4A DDX19A PCBP2 QARS BAZ1A SMARCC1 DNM1L DDX5
NIBAN2 UBE2S EHD2 TRIM21 PRDX1 CMIP TUBB UBR5 EFTUD2 EIF4A2 TUBB6 SRGAP1 MATR3 MAP7D3 VPS35 NUDC FMNL1 PDS5A PPP2R1B U2AF1 CFAP47 TRIP13 SHMT2 TUBB2A QKI
RPL11 NELL1 ANKRD40 EML1 DCTN2 SQSTM1 NUP160 NMI VCL SRGAP2 RFC2 KIFC1 GTF2IRD2B CHD8 DDX20 MKI67 NELFB OXSM EPRS1 PHGDH H2BC13 SNX2 CLTC BARD1 POLD1
LMNA NDRG1 DNM3 PRPF3 GCN1 RPLP0 PLA2G4A VPS26A PSMC6 YWHAG LYZ SMARCA5 HSPB1 PRPF8 EIF3L AFAP1 NOP56 TRIM28 RANBP9 CNNM3 TRUB1 TBC1D5 PFKP RBBP4 UBA52
FOXC1 GAPVD1 DRG1 INTS3 ZW10 NUP107 ATP6V1H NUMA1 TTC9 CTNND1 HSPA1B CCT8 COPA MAGED2 RBM26 COPG1 SNRPB NUP93 SCRIB WRNIP1 NAT10 SND1 PCBP1 STIP1 POLR1C
EIF4G1 FNBP4 PTBP1 SPAG5 DDX39A TP53BP1 BRD4 SMC4
